# neurotransmitter receptor metabolic process (GO:0045213)

Organism: Drosophila melanogaster
Source: FlyEnrichr library GO Biological Process GeneRIF Predicted zscore
Set type: genes predicted for the term from their co-expression with genes already linked to it

Genes (91):
2mit, 5-HT1A, Ace, Actbeta, AGO1, Alk, Aplip1, Appl, bchs, brp, Cadps, CaMKII, CASK, Cds, chn, cmpy, Cow, cpo, csw, Dab, dlg1, DopEcR, Dscam2, elav, ey,
fred, futsch, fwe, Galphao, Galphaq, Gfrl, Ggamma1, Hs3st-A, Khc-73, lap, Lar, Lgr1, Lis-1, Lrp4, Lrrk, mGluR, miple1, Mob2, Nep3, Nlg2, Nlg3, Nrx-1, nSyb, Oamb, Octalpha2R,
pan, Pde6, pHCl-1, Pka-C1, Plc21C, Pur-alpha, qvr, Rab3, Rbfox1, Rbp, rdgB, rg, rut, Schip1, sdt, Sema1a, sgg, Sh, Shal, shi, Sik2, Snap25, ss, stmA, Sxl,
Syn, Syt1, Syt4, tau, TBPH, Ten-a, ths, tow, toy, Tusp, tutl, unc-104, unc-13, wit, wnd, Zyx
